# EPHA5

Organism: Homo sapiens
Source: Harmonizome dataset KEA Substrates of Kinases
Set type: kinase
Association: substrate-kinase associations from low-throughput or high-throughput phosphoproteomics data
Measurement: association by data aggregation

EPH receptor A5. This gene belongs to the ephrin receptor subfamily of the protein-tyrosine kinase family. EPH and EPH-related receptors have been implicated in mediating developmental events, particularly in the nervous system. Receptors in the EPH subfamily typically have a single kinase domain and an extracellular region containing a Cys-rich domain and 2 fibronectin type III repeats. The ephrin receptors are divided into 2 groups based on the similarity of their extracellular domain sequences and their affinities for binding ephrin-A and ephrin-B ligands. Alternatively spliced transcript variants encoding different isoforms have been described. [provided by RefSeq, Aug 2013] (NCBI Entrez Gene Database, 2044)

Genes (1):
- EPHA5 (EPH receptor A5)

Link: http://www.ncbi.nlm.nih.gov/gene/2044
